Organism: Xenopus laevis
Source: Gene Ontology annotations
Aspect: biological process
Evidence codes: IEA electronic annotation; ISS sequence or structural similarity

Genes annotated directly (3):
- hace1.L (HECT domain and ankyrin repeat containing E3 ubiquitin protein ligase 1 L homeolog): acts upstream of or within, ISS
- stx3.L (syntaxin 3 L homeolog): acts upstream of or within, IEA
- vti1a.S (vesicle transport through interaction with t-SNAREs 1A S homeolog): acts upstream of or within, IEA

Further genes annotated to more specific terms (9):
- atl2.L (atlastin GTPase 2 L homeolog)
- atp13a2.L (ATPase cation transporting 13A2 L homeolog)
- pikfyve.L (phosphoinositide kinase, FYVE finger containing L homeolog)
- uso1.L (USO1 vesicle transport factor L homeolog)
- uso1.S (USO1 vesicle transport factor S homeolog)
- vamp2.L
- vamp7.L
- vamp7.S
- vps41.S (VPS41, HOPS complex subunit S homeolog)

GO term: membrane fusion
The membrane organization process that joins two lipid bilayers to form a single membrane.
Identifier: GO:0061025
Synonyms: cellular membrane fusion
Parent terms: is a membrane organization
Child terms with annotated genes: organelle membrane fusion (9)
